Organism: Xenopus tropicalis
Source: Gene Ontology annotations
Aspect: cellular component
Evidence codes: IBA biological aspect of ancestor; IEA electronic annotation; ISS sequence or structural similarity

Genes annotated directly (6):
- cdc73 (cell division cycle 73): part of, IEA; IBA
- ctr9: part of, ISS; IBA
- leo1: part of, IEA
- paf1: part of, IEA; ISS; IBA
- rtf1: part of, IEA; IBA
- skic8 (SKI8 subunit of superkiller complex): part of, ISS; IEA; IBA

GO term: Cdc73/Paf1 complex
A multiprotein complex that associates with RNA polymerase II and general RNA polymerase II transcription factor complexes and may be involved in both transcriptional initiation and elongation. In Saccharomyces the complex contains Paf1p, Cdc73p, Ctr9p, Rtf1p, and Leo1p.
Identifier: GO:0016593
Synonyms: Paf1 complex; Paf1p complex
Parent terms: is a transcription elongation factor complex; part of RNA polymerase II, holoenzyme
